GO term: pattern specification process
Species: Xenopus tropicalis
Database: Gene Ontology annotations
Description: Any developmental process that results in the creation of defined areas or spaces within an organism to which cells respond and eventually are instructed to differentiate.
Identifier: GO:0007389
Parent terms: is a multicellular organismal process; part of multicellular organism development
Child terms with annotated genes: regionalization (135); segment specification (3); axis specification (26); specification of symmetry (35); embryonic pattern specification (22); intracellular mRNA localization involved in pattern specification process (1)
Aspect: biological process
Evidence codes: IBA biological aspect of ancestor; IEA electronic annotation

Genes annotated directly: acts upstream of or within, IEA (4):
chrd, lfng, rfng, shh

Genes annotated directly: involved in, IBA (13):
- LOC108645272 (oocyte zinc finger protein XlCOF7.1-like)
- acvr2b (activin A receptor type 2B)
- LOC101733186 (zinc finger protein 721-like)
- osr2 (odd-skipped related transcription factor 2)
- acvr2a (activin A receptor type 2A)
- cramp1 (cramped chromatin regulator homolog 1)
- LOC100216020
- LOC549508 (uncharacterized LOC549508)
- smo (smoothened, frizzled class receptor)
- osr1 (odd-skipped related transcription factor 1)
- tbx5 (T-box 5)
- apc (adenomatous polyposis coli)
- apc2 (adenomatosis polyposis coli 2)

Further genes annotated to more specific terms (141):
- acvr1 (activin A receptor type 1)
- acvrl1 (activin A receptor like type 1)
- aida (axin interactor, dorsalization associated)
- arl6 (ARF like GTPase 6)
- bcor (BCL6 corepressor)
- bhlhe40 (basic helix-loop-helix family member e40)
- bhlhe41 (basic helix-loop-helix family member e41)
- bmpr1a (bone morphogenetic protein receptor type 1A)
- bmpr1b (bone morphogenetic protein receptor type 1B)
- ccdc39 (coiled-coil domain 39 molecular ruler complex subunit)
- ccdc40 (coiled-coil domain 40 molecular ruler complex subunit)
- cdx1 (caudal type homeobox 1)
- cdx2 (caudal type homeobox 2)
- cdx4 (caudal type homeobox 4)
- celsr1 (cadherin EGF LAG seven-pass G-type receptor 1)
- celsr2 (cadherin EGF LAG seven-pass G-type receptor 2)
- cemip2 (cell migration inducing hyaluronidase 2)
- cer1 (cerberus 1, DAN family BMP antagonist)
- cited2 (Cbp/p300-interacting transactivator, with Glu/Asp rich carboxy-terminal domain, 2)
- crx (cone-rod homeobox)
- ctnnd1 (catenin delta 1)
- dand5 (DAN domain family member 5, BMP antagonist)
- daw1 (dynein assembly factor with WDR repeat domains 1)
- dll1 (delta-like 1)
- dll3 (delta like canonical Notch ligand 3)
- dlst (dihydrolipoamide S-succinyltransferase (E2 component of 2-oxo-glutarate complex))
- dnaaf1 (dynein axonemal assembly factor 1)
- dnaaf11 (dynein axonemal assembly factor 11)
- dnaaf19 (dynein axonemal assembly factor 19)
- dnaaf4 (dynein axonemal assembly factor 4)
- dnai1 (dynein, axonemal, intermediate chain 1)
- dvl2 (dishevelled segment polarity protein 2)
- esr-5 (bHLH-WRPW transcription factor ESR-5)
- fbxl15 (F-box and leucine-rich repeat protein 15)
- fgf8 (fibroblast growth factor 8)
- fgfr4 (fibroblast growth factor receptor 4)
- foxb1 (forkhead box B1)
- foxi3.2 (forkhead box I3, gene 2)
- foxn4 (forkhead box N4)
- fzd7 (frizzled class receptor 7)
- galnt11 (polypeptide N-acetylgalactosaminyltransferase 11)
- gdf3 (growth differentiation factor 3)
- helt (helt bHLH transcription factor)
- hes1 (hes family bHLH transcription factor 1)
- hes2 (hes family bHLH transcription factor 2)
- hes3 (hairy and enhancer of split 3)
- hes4 (hes family bHLH transcription factor 4)
- hes5 (hes family bHLH transcription factor 5 gene 1)
- hes5.10 (hairy and enhancer of split 5 gene 10)
- hes5.2 (hairy and enhancer of split 5, gene 2)
- hes5.4 (hairy and enhancer of split 5 gene 4)
- hes5.8 (hairy and enhancer of split 5, gene 8)
- hes6 (hairy and enhancer of split 6, gene 1)
- hes6.2 (hes family bHLH transcription factor 6)
- hes7 (hairy and enhancer of split 7, gene 1)
- hes7.2 (hes family bHLH transcription factor 7)
- hey1 (hes related family bHLH transcription factor with YRPW motif 1)
- hey2 (hes related family bHLH transcription factor with YRPW motif 2)
- hhex (hematopoietically expressed homeobox)
- hoxa3 (homeobox A3)
- hoxa4 (homeobox A4)
- hoxa5 (homeobox A5)
- hoxa6 (homeobox A6)
- hoxa7 (homeobox A7)
- hoxa9 (homeobox A9)
- hoxb3 (homeobox B3)
- hoxb4 (homeobox B4)
- hoxb5 (homeobox B5)
- hoxb9 (homeobox B9)
- hoxc3 (homeobox C3)
- hoxc5 (homeobox C5)
- hoxc6 (homeobox C6)
- hoxd3 (homeobox D3)
- hoxd4 (homeobox D4)
- hoxd9 (homeobox D9)
- irx1 (iroquois homeobox 1)
- irx2 (iroquois homeobox 2)
- irx3 (iroquois homeobox 3)
- irx4 (iroquois homeobox 4)
- irx5 (iroquois homeobox 5)
- lefty1 (left-right determination factor 1)
- LOC100493912 (matrix metalloproteinase-21)
- LOC101731483
- LOC108648942
- lrrfip2 (leucine rich repeat (in FLII) interacting protein 2)
- meis1 (Meis homeobox 1)
- meis2 (Meis homeobox 2)
- mesp2 (mesoderm posterior bHLH transcription factor 2)
- mespa (mesoderm posterior homolog A)
- mespb (mesoderm posterior homolog B)
- mkrn2 (makorin ring finger protein 2)
- mkx (mohawk homeobox)
- mmp21 (matrix metallopeptidase 21)
- mmp21l (matrix metalloproteinase 21 like)
- nek8 (NIMA-related kinase 8)
- nkd1 (naked cuticle homolog 1)
- nlk.2 (nemo-like kinase, gene 2)
- nodal1 (nodal homolog 1)
- nog (noggin)
- nog2 (noggin 2)
- nog4 (noggin 4)
- notch3 (notch 3)
- notch4 (notch 4)
- nphp3 (nephronophthisis 3 (adolescent))
- nr6a1 (nuclear receptor subfamily 6 group A member 1)
- ofd1 (oral-facial-digital syndrome 1)
- padi2 (peptidyl arginine deiminase 2)
- pkd2 (polycystin 2, transient receptor potential cation channel)
- pld6 (phospholipase D family member 6)
- ppp2r3a (protein phosphatase 2 regulatory subunit B''alpha)
- prickle1 (prickle planar cell polarity protein 1)
- ptprk (protein tyrosine phosphatase receptor type K)
- pum1 (pumilio RNA binding family member 1)
- reep4 (receptor accessory protein 4)
- rfx3 (regulatory factor X3)
- ripply2.2 (ripply2 homolog, gene 2)
- ripply3 (ripply transcriptional repressor 3)
- rlim (ring finger protein, LIM domain interacting)
- rspo2 (R-spondin 2)
- setdb2 (SET domain bifurcated 2)
- smad1 (SMAD family member 1)
- smad2 (SMAD family member 2)
- tbpl2 (TATA-box binding protein like 2)
- tbx18 (T-box 18)
- tbx6 (T-box 6)
- tbxt (T-box transcription factor T)
- tbxt.2 (T-box transcription factor T gene 2)
- tdrd1 (tudor domain containing 1)
- tdrd5 (tudor domain containing 5)
- tdrd6 (tudor domain containing 6)
- tdrd7 (tudor domain containing 7)
- tdrkh (tudor and KH domain containing)
- tigd5 (tigger transposable element derived 5)
- trim36 (tripartite motif containing 36)
- ventx1.2 (VENT homeobox 1, gene 2)
- ventx2 (VENT homeobox 2 gene 1)
- wdr18 (WD repeat domain 18)
- wnt8a (Wnt family member 8A)
- wnt8b (Wnt family member 8B)
- zic3 (Zic family member 3)
- znrf3 (zinc and ring finger 3)
